heme binding (GO:0020037)
Saccharomyces cerevisiae, YeastEnrichr library GO Molecular Function 2018

Set type: genes annotated to a Gene Ontology molecular function

Genes (10):
SDH3, SDH4, DAP1, TIM18, SHH3, SHH4, YNL234W, HMX1, CTA1, CTT1
